Organism: Homo sapiens
Source: Rat Genome Database disease ontology annotations
Evidence codes: IAGP association of genotype and phenotype

Genes annotated directly (2):
- COL4A4 (collagen type IV alpha 4 chain): IAGP from ClinVar; IAGP from OMIM; IAGP from ClinVar PMID:11375996; 19 more
- COL4A3 (collagen type IV alpha 3 chain): IAGP from ClinVar PMID:24033266; IAGP from ClinVar PMID:25741868

Disease: Benign Familial Hematuria 1
A benign familial hematuria caused by heterozygous mutation in the COL4A4 gene on chromosome 2q36.
Identifier: DOID:9006352
Synonyms: BFH1
Parent terms: is a benign familial hematuria
